Weaver syndrome
Homo sapiens, DisGeNET, curated associations

UMLS: C0265210
Class: Disease or Syndrome

Associated genes (5):
- EZH2 (enhancer of zeste 2 polycomb repressive complex 2 subunit): score 0.80; CTD, GENOMICS_ENGLAND, ORPHANET, UNIPROT; 6 papers
- NSD1 (nuclear receptor binding SET domain protein 1): score 0.65; CTD, GENOMICS_ENGLAND, ORPHANET; 2 papers
- EED (embryonic ectoderm development): score 0.37; ORPHANET; 1 papers
- KMT2A (lysine methyltransferase 2A): score 0.36; GENOMICS_ENGLAND; 0 papers
- SUZ12 (SUZ12 polycomb repressive complex 2 subunit): score 0.32; ORPHANET; 1 papers
